# ribosomal large subunit assembly

Organism: Rattus norvegicus
Source: Gene Ontology annotations
Aspect: biological process
Evidence codes: IBA biological aspect of ancestor; IEA electronic annotation; ISO sequence orthology; ISS sequence or structural similarity

The aggregation, arrangement and bonding together of constituent RNAs and proteins to form the large ribosomal subunit.

Genes annotated directly (13):
- Bop1 (BOP1 ribosomal biogenesis factor): involved in, IEA; ISO
- Brix1 (biogenesis of ribosomes BRX1): involved in, IBA
- Mdn1 (midasin AAA ATPase 1): involved in, IEA; IBA; ISO
- Mrm2 (mitochondrial rRNA methyltransferase 2): involved in, IBA
- Mrto4 (MRT4 homolog, ribosome maturation factor): involved in, IEA
- Nop2 (NOP2 nucleolar protein): involved in, IEA; ISO
- Nop53 (NOP53 ribosome biogenesis factor): involved in, IBA; IEA; ISO
- Rpf2 (ribosome production factor 2 homolog): involved in, IEA
- Rpl10l (ribosomal protein L10 like): involved in, ISO
- Rpl11 (ribosomal protein L11): involved in, ISO
- Rpl24 (ribosomal protein L24): acts upstream of or within, ISO
- Rpl5 (ribosomal protein L5): involved in, IBA; ISO
- Rrs1 (regulator of ribosome synthesis 1): involved in, ISS; ISO

Further genes annotated to more specific terms (18):
Ddx28, Dhx30, Eif6, Fastkd2, Gtpbp10, Gtpbp6, Gtpbp8, Malsu1, Mief1, Mrm3, Mterf4, Mtg1, Mtg2, Ndufab1, Nsun2, Nsun4, Rcc1l, Tufm

Identifier: GO:0000027
Parent terms: is a protein-RNA complex assembly; part of ribosome assembly; part of ribosomal large subunit biogenesis
Child terms with annotated genes: assembly of large subunit precursor of preribosome (1); mitochondrial large ribosomal subunit assembly (18)
